# PD169440

Organism: Homo sapiens
Source: Probes & Drugs

Targets (19):
- PSMA1 (proteasome 20S subunit alpha 1): biochemical pActivity 8.34
- PSMA2 (proteasome 20S subunit alpha 2): biochemical pActivity 8.34
- PSMA3 (proteasome 20S subunit alpha 3): biochemical pActivity 8.34
- PSMA4 (proteasome 20S subunit alpha 4): biochemical pActivity 8.34
- PSMA5 (proteasome 20S subunit alpha 5): biochemical pActivity 8.34
- PSMA6 (proteasome 20S subunit alpha 6): biochemical pActivity 8.34
- PSMA7 (proteasome 20S subunit alpha 7): biochemical pActivity 8.34
- PSMA8 (proteasome 20S subunit alpha 8): biochemical pActivity 8.34
- PSMB1 (proteasome 20S subunit beta 1): biochemical pActivity 8.34
- PSMB10 (proteasome 20S subunit beta 10): biochemical pActivity 8.34
- PSMB11 (proteasome subunit beta 11): biochemical pActivity 8.34
- PSMB2 (proteasome 20S subunit beta 2): covalent; biochemical pActivity 8.34
- PSMB3 (proteasome 20S subunit beta 3): biochemical pActivity 8.34
- PSMB4 (proteasome 20S subunit beta 4): biochemical pActivity 8.34
- PSMB5 (proteasome 20S subunit beta 5): biochemical pActivity 8.34
- PSMB6 (proteasome 20S subunit beta 6): biochemical pActivity 8.34
- PSMB7 (proteasome 20S subunit beta 7): biochemical pActivity 8.34
- PSMB8 (proteasome 20S subunit beta 8): biochemical pActivity 8.34
- PSMB9 (proteasome 20S subunit beta 9): biochemical pActivity 8.34
